# HOXA7 (homeobox A7)

Organism: Homo sapiens
Source: ChEA3 tissue library, heart
Content: genes co-expressed with the factor in samples of this tissue

Co-expressed genes (300):
ZIC1 IDI2 HOXA4 ADAM20P1 NBEAP3 LA16C-60H5.7 MKRN3 AC130709.1 NYAP2 DUXAP8 HOXA3 FLRT1 SPDYE2B HSD17B13 DRC11L RP1-302G2.5 FTCDNL1 RPL23AP87 PLA2G4E CCDC192 AC005752.10 MUC5B PPIEL ZNF839P1 LGALS17A
RP13-33H18.1 PA2G4P4 FAM238A ZP3RP BMS1P22 RP11-23J9.6 ZBTB32 LRRC37A7P ZNF705A TMEM238L ENO4 GPR79P OR2A1 DEFB109D DMBT1 DPYS AC000095.12 TRGV1 TMED6 AC144568.4 RP11-885B4.2 BMS1P21 IL36RN KRT13 AC009120.3
F11 OFD1P6Y RP11-795F19.5 PFN1P3 OR5BK1P DEFB109B OR8T1P AP002884.2 WEE2 KRT6C TEX21P SNX18P26 IMPA1P1 SLC25A24P1 FAM91A3P RP4-614O4.11 AC018735.1 RP11-274B21.13 TRIM26BP AC010642.2 LY6D TSGA13 MT1DP DPPA2P4 SRP54-AS1
CTC-295J13.3 RP11-84A14.6 TAT RBM8B TRGV2 RP11-204M4.2 RP11-495P10.10 RP3-511B24.5 GOLGA8M PTP4A1P6 ALDH3B2 PARP4P3 RP11-382B18.5 RP3-465N24.5 RP11-403I13.4 CTD-2285G11.1 CDR1 PCBP2P1 HECW1 ACMSD RP11-343C2.9 SPDYE18 RNASE3 RP11-262H14.11 RP4-803A2.2
RP11-506B6.7 FAM187B2P C4BPA UGT1A6 DNAAF4 FAM25A PKD1L3 ATP2C2 SAA4 RPL23AP34 RPS21P4 SCGB1A1 RAET1G C10orf143 LYPD8 NUPR2 TP53TG3 PLGLB2 PPP1R2P1 INHCAP FAM3D AC016582.2 ENPP7P4 RASA4DP BPI
GLUD1P2 OR52H2P AC131097.4 RP11-343C2.7 ACKR5 XX-FW81066F1.2 CTD-2547E10.6 SCEL RP11-131M6.1 SFTA3 RP11-403P17.5 PPP1R42 RP11-73B2.6 PFN1P6 RPS4XP16 LINC00674 KCNE2 BMS1P3 PRSS51 RSU1P3 HCG27 SMURF2P1 CCDC179 RP11-475I24.9 HCG22
CD99P1 AC090958.5 AC007389.1 OR6U2P RP11-6L6.2 SAA2-SAA4 OR4N2 RP11-211N8.3 KRT4 RP11-834C11.7 RP11-690I21.3 RBBP4P2 CH17-478G19.2 ATE1OSP RP11-145E5.5 IGKJ1 OR7E126P RP11-6B6.3 RNF186 NUS1P2 PDZK1P1 RP11-213G2.1 MIPEPP3 PSCA KRT6A
RP11-141C7.5 FAM25BP UGT2B7 CCDC196 SMIM2 HSFY2 AC093642.5 RP11-74M13.5 NPM1P23 AQP2 CPHL1P RP11-141C7.2 SRD5A2 GS1-259H13.13 RP11-613H2.1 RP11-346J10.2 VPS11 RP5-937E21.8 HNRNPA1P7 XXBAC-BPG32J3.20 AC138028.1 RP11-515E23.1 NBPF5P RP11-369J21.13 EEF1DP2
SIGLEC22P TEX12 ERLEC1P1 XXBAC-BPG181B23.6 CYP4F2 RP11-402G3.5 AP005242.1 RP11-1221G12.2 AGAP10P LRCOL1 RP11-605P22.1 CH17-385C13.2 MUC22 PGBD4P3 RP13-210D15.4 BP-2171C21.2 GS1-114I9.3 CTC-459F4.6 CEP164P1 HNRNPCP2 CSAG2 ACSM5P1 PFN1P4 SEPTIN14P19 RP11-506K19.1
MGAM2 RP11-50E11.2 DFFBP1 RP3-369A17.2 RP11-55J15.2 OSTN GHRL RFPL1 ANKRD18DP CTD-2313N18.7 RPS10P14 ANKRD20A11P ULK4P2 RPSAP41 RP11-17M15.2 TRGV5 RP11-643G16.4 SLC6A21P ST3GAL1P1 ZNF705EP RPL23AP51 ACOT6 RP11-472I20.5 C3orf85 RP11-353N4.5
RP11-464D20.2 AKR1C8 IGHE OR2A42 ULK4P1 KRT6B RP11-403I13.9 NR2E3 TMEM61 RAB44 RP11-686G8.1 RP11-69H7.2 RSPH10B ACSM4 CTD-2649C14.1 MRPL35P3 RP11-1036E20.7 CALHM6 HMGB1P35 ALG1L2 AGAP13P AC010547.9 RP11-206L10.8 IGKJ2 AC010731.4
PTCHD3P1 MRPS31P4 RP11-193F5.4 RP11-407P15.1 GCSHP3 RSU1P2 NCOR1P1 KRTAP5-2 PDE4DIPP4 KRT8P47 IFNG C20orf204 SUGT1P1 AC018804.6 RP11-157L3.6 BMS1P7 ALDH3A1 GJA9 ERICH6 RP11-848G14.2 SPTLC1P1 Z97634.3 KRT5 RP11-848P1.9 IQANK1
